# Coronary Artery Vasospasm

Organism: Homo sapiens
Source: Harmonizome dataset DisGeNET Gene-Disease Associations
Set type: disease
Association: gene-disease associations curated from genetic association studies
Measurement: genetic association by data aggregation from genome-wide association and other genetic association studies

Genes (29):
CXCL12, CAD, PON1, EDN1, MED23, MMP3, CAV1, CSE1L, HTR2A, ABCC9, CTNND1, ARHGAP9, IL6, BCAR1, CYBA, HTR1B, PLA2G7, SLC14A2, DLL1, XDH, DECR1, ALDH2, NOS3, SGCD, UTS2R,
ACE, DLK1, PLCD1, OPA1

Link: https://www.disgenet.org/browser/0/1/0/C0010073
